# ZNF213 (zinc finger protein 213)

Organism: Homo sapiens
Source: ChEA3 tissue library, upper GI
Content: genes co-expressed with the factor in samples of this tissue

Co-expressed genes (300):
AC093106.4, RP4-581O6.1, RP11-511H9.3, MTND2P8, HACD1, RP5-890O15.3, AC010646.3, CTD-2287O16.1, RP1-199J3.5, RAB38, RPL34P31, AC093698.1, ZNF728, FAM197Y9, RP11-302F12.1, UBE2J2, GFRAL, NOC4L, RP11-1099M24.7, BRMS1L, ZBTB17, SNURF, UTP3, RAB4B, ZNF831,
FAM197Y7, FAM197Y3, HMG20B, AC009362.2, MUTYH, RP11-529H20.3, RP11-551L14.4, ATP6V0C, EMILIN1, DMBX1, SNX31, CTC-454I21.3, GNE, TIPIN, HOXB8, SEC14L5, SLC36A2, RAB40C, GFRA2, FGFBP3, CTC-425K20.1, WDCP, ZNF20, SP2, SLC9D1,
PKNOX2, ZNG1F, PIAS3, RP1-228H13.1, CLSPN, GOT1, BBS10, DMC1, RAC2, TBC1D22B, TEX30, ATP5F1EP2, FYTTD1, KCNT2, WNT11, PREB, RHNO1, ZNF250, THAP2, DTL, TLE1, RSPO3, HSD17B1, PAK4, RP11-529A4.7,
RAC1P2, ITGA11, GPAM, DDHD2, CADM4, BCAT1, HES2, CD209, RPS2P45, MRPS31P4, POU2F1, ZNF793, HAS2, RPL31P57, SLC35D4, JADE1, ARHGAP22, MCM5, CYP2B6, CTA-253N17.1, TRMT6, FBXL15, ZMIZ1, TIPRL, GPR3,
RP11-34P1.2, GOLGA6L10, IFT43, PA2G4, TOM1, FST, DGCR5, RPSAP27, FNIP2, RP11-84H6.1, RPL7P12, GRM4, MTATP8P2, AC005480.1, RP1-138B7.4, SCML2, ANO5, AC090286.2, WDR93, FZD10, H4C11, DDX53, RPL7P58, RP11-182N22.7, UBE2E2,
HMGB1P35, ETNK2, ADGRL4, PRKACB, PLAA, FOXD4L5, FRG1EP, KIAA0825, VPS50, ATAD2, NR2F1, ISCU, CHCHD5, LRRC47, THSD1, SFMBT2, RPUSD3, ALDH16A1, RPS26P31, AC079250.1, KLF2P1, RECQL4, NUSAP1, RP11-463H24.1, IFITM9P,
PRKRIP1, FOXO4, RDH5, CTC-512J14.1, ANKLE1, MTCO3P12, PGGHG, AGBL5, NAP1L4P3, TNR, NUDT17, BTG3, ADAMTS2, AC009961.2, SLC25A35, EIF4EBP1, MAPK7, EPSTI1, GALNT5, RP11-629B11.4, RP5-824H1.1, RP11-390F4.2, CTC-559E9.2, PHB1P18, RP11-391L3.5,
SUMO1P4, RPL17P41, RP11-234B24.5, FMO4, RTN2, RNF6, THOC7, CD302, RRAGB, RP5-1198O20.5, ATG4A, SNX6, MTA3, FASTK, ETAA1, MAPK14, PSMC1P3, AKR1B15, MTND6P22, TRAF3IP3, PLEKHG2, RGPD4, AP000705.8, EIF1AX, SLC7A6,
RIPOR3, CBX1, WDR64, ATOSB, FIGNL1, HNRNPA3P11, ZBED5, IPCEF1, RPS10P16, WIPI2, RAP2C, LRRTM3, TMEM219, RPSAP18, SHPK, ZNF543, AP3B2, MAS1, HES4, APOM, NEMP2, CCT4, RCAN2, JAM2, SHF,
RNF207, CTD-2245F17.3, BRD3, HMBS, PARP2, RAVER2, AMPH, HARS2, RP11-348H3.5, TRIM60P18, AFG2A, ZNF815P, HMGB1P10, MTF1, AMZ2P1, PJA2, CC2D1B, DDIT3, HDHD5, SDHAF4, RP11-452G18.2, AC136616.1, STAG3L5P, WEE1, ITGAE,
GNGT2, SHISAL1, ZNF628, EIF2S2P4, RPS4XP13, PGF, SLC23A3, NUDT12, ADORA3, RBM15, VWCE, HS3ST5, TM2D3, CACNA1G, RP11-530A18.1, FAM153CP, ZNF708, IGFL4, STOM, EIF3KP2, HLA-K, ZNF233, PCMTD1, ZUP1, UBAC1,
CCDC197, RAB6C-AS1, DNAJB14, RP11-177B4.1, NUDCD2, THRSP, SLC25A12, RP11-685B14.3, FUZ, OR6K1P, LRRC37B, CAPN7, BBS4, L3MBTL2, AL590762.7, MPV17L, RPL35P4, PDSS2, PKD2, SF3B4, RP11-263K19.8, FAM169A, RP3-419C19.2, DCPS, NLRP8
